# FLUPHENAZINE

Organism: Homo sapiens
Source: Probes & Drugs

Targets (91):
- ABCB1 (ATP binding cassette subfamily B member 1): cellular pActivity 5.19
- ABCB11 (ATP binding cassette subfamily B member 11): biochemical pActivity 4.59; cellular pActivity 4.06
- ADCY1 (adenylate cyclase 1): biochemical pActivity 7.1
- ADCY2 (adenylate cyclase 2): biochemical pActivity 7.1
- ADCY3 (adenylate cyclase 3): biochemical pActivity 7.1
- ADCY4 (adenylate cyclase 4): biochemical pActivity 7.1
- ADCY5 (adenylate cyclase 5): biochemical pActivity 7.1
- ADCY6 (adenylate cyclase 6): biochemical pActivity 7.1
- ADCY8 (adenylate cyclase 8): biochemical pActivity 7.1
- ADORA3 (adenosine A3 receptor): biochemical pActivity 4.82; cellular pActivity 5.04
- ADRA1A (adrenoceptor alpha 1A): biochemical pActivity 8.07
- ADRA1B (adrenoceptor alpha 1B): biochemical pActivity 7.6
- ADRA1D (adrenoceptor alpha 1D): cellular pActivity 7.64
- ADRA2A (adrenoceptor alpha 2A): biochemical pActivity 6.12; cellular pActivity 6.67
- ADRA2B (adrenoceptor alpha 2B): biochemical pActivity 6.76; cellular pActivity 7.72
- ADRA2C (adrenoceptor alpha 2C): biochemical pActivity 6.92; cellular pActivity 7.24
- ADRB3 (adrenoceptor beta 3): biochemical pActivity 4.65; cellular pActivity 4.6
- AR (androgen receptor): antagonist; biochemical pActivity 6.1
- ATP2A1 (ATPase sarcoplasmic/endoplasmic reticulum Ca2+ transporting 1): biochemical pActivity 4.82
- CALM1 (calmodulin 1): inhibitor
- CALM2 (calmodulin 2): inhibitor
- CALM3 (calmodulin 3): inhibitor
- CHRM1 (cholinergic receptor muscarinic 1): biochemical pActivity 5.12; cellular pActivity 5.88
- CHRM2 (cholinergic receptor muscarinic 2): biochemical pActivity 5.72; cellular pActivity 5.36
- CHRM3 (cholinergic receptor muscarinic 3): biochemical pActivity 5.84; cellular pActivity 5.66
- CHRM4 (cholinergic receptor muscarinic 4): cellular pActivity 5.89
- CYP1A2 (cytochrome P450 family 1 subfamily A member 2): biochemical pActivity 5.8
- CYP2D6 (cytochrome P450 family 2 subfamily D member 6 (gene/pseudogene)): biochemical pActivity 6.05
- CYP3A4 (cytochrome P450 family 3 subfamily A member 4): biochemical pActivity 4.6
- DRD1 (dopamine receptor D1): antagonist; biochemical pActivity 7.7; cellular pActivity 7.64
- DRD2 (dopamine receptor D2): antagonist; biochemical pActivity 8.84; cellular pActivity 8.84; drug target
- DRD3 (dopamine receptor D3): biochemical pActivity 8.32; cellular pActivity 9.23
- DRD4 (dopamine receptor D4): biochemical pActivity 6.89; cellular pActivity 5.46
- DRD5 (dopamine receptor D5): antagonist; biochemical pActivity 7.9; cellular pActivity 7.68
- EGFR (epidermal growth factor receptor): cellular pActivity 4.4
- ERBB2 (erb-b2 receptor tyrosine kinase 2): cellular pActivity 4.71
- FFP: biochemical pActivity 4.35
- FYN (FYN proto-oncogene, Src family tyrosine kinase): cellular pActivity 5.1
- GAA (alpha glucosidase): biochemical pActivity 4.4
- GLA (galactosidase alpha): biochemical pActivity 5.05
- GMNN (geminin DNA replication inhibitor): biochemical pActivity 4.85
- HDAC6 (histone deacetylase 6): biochemical pActivity 5.25
- HRH1 (histamine receptor H1): antagonist; biochemical pActivity 7.7; cellular pActivity 7.86
- HRH2 (histamine receptor H2): biochemical pActivity 6.59; cellular pActivity 5.92
- HTR1A (5-hydroxytryptamine receptor 1A): biochemical pActivity 6.14; cellular pActivity 5.89
- HTR1B (5-hydroxytryptamine receptor 1B): modulator; biochemical pActivity 5.89
- HTR2A (5-hydroxytryptamine receptor 2A): antagonist; biochemical pActivity 7.5; cellular pActivity 8.29
- HTR2B (5-hydroxytryptamine receptor 2B): biochemical pActivity 7.27; cellular pActivity 7.41
- HTR2C (5-hydroxytryptamine receptor 2C): antagonist; biochemical pActivity 5.92; cellular pActivity 7.32
- HTR6 (5-hydroxytryptamine receptor 6): inverse agonist; biochemical pActivity 7.35; cellular pActivity 7.45
- HTR7 (5-hydroxytryptamine receptor 7): inverse agonist; biochemical pActivity 7.9
- KCNH2 (potassium voltage-gated channel subfamily H member 2): biochemical pActivity 5.74; cellular pActivity 5.28
- KCNK2 (potassium two pore domain channel subfamily K member 2): biochemical pActivity 5.33; cellular pActivity 5.33
- KMT2A (lysine methyltransferase 2A): biochemical pActivity 5.3
- LEF: biochemical pActivity 4.8
- LMNA (lamin A/C): biochemical pActivity 5.05
- MAPK1 (mitogen-activated protein kinase 1): biochemical pActivity 4.62
- MAPT (microtubule associated protein tau): biochemical pActivity 4.6
- MC3R (melanocortin 3 receptor): biochemical pActivity 4.73
- MC4R (melanocortin 4 receptor): biochemical pActivity 4.79
- MC5R (melanocortin 5 receptor): cellular pActivity 5.04
- MEN1 (menin 1): biochemical pActivity 5.3
- MTOR (mechanistic target of rapamycin kinase): cellular pActivity 4.7
- NFKB1 (nuclear factor kappa B subunit 1): biochemical pActivity 4.55
- NFO: biochemical pActivity 4.6
- NPSR1 (neuropeptide S receptor 1): biochemical pActivity 4.8
- OPRD1 (opioid receptor delta 1): cellular pActivity 4.85
- OPRK1 (opioid receptor kappa 1): biochemical pActivity 5.85; cellular pActivity 4.8
- OPRM1 (opioid receptor mu 1): cellular pActivity 4.88
- PDR5: biochemical pActivity 5.77
- PMP22 (peripheral myelin protein 22): biochemical pActivity 4.47
- RAD52 (RAD52 DNA repair protein): biochemical pActivity 4.9
- RECQL (RecQ like helicase): biochemical pActivity 5.35
- REP: biochemical pActivity 4.67
- RORC (RAR related orphan receptor C): biochemical pActivity 4.45
- S: biochemical pActivity 4.93
- SCN1A (sodium voltage-gated channel alpha subunit 1): biochemical pActivity 5.43
- SCN2A (sodium voltage-gated channel alpha subunit 2): biochemical pActivity 5.43
- SCN3A (sodium voltage-gated channel alpha subunit 3): biochemical pActivity 5.43
- SCN5A (sodium voltage-gated channel alpha subunit 5): cellular pActivity 4.77
- SIGMAR1 (sigma receptor chaperone 1): biochemical pActivity 7.21; cellular pActivity 7.88
- SLC6A2 (solute carrier family 6 member 2): biochemical pActivity 5.05; cellular pActivity 5.71
- SLC6A3 (solute carrier family 6 member 3): biochemical pActivity 4.84; cellular pActivity 5.74
- SLC6A4 (solute carrier family 6 member 4): biochemical pActivity 5.92; cellular pActivity 5.96
- TACR2 (tachykinin receptor 2): cellular pActivity 4.88
- THPO (thrombopoietin): biochemical pActivity 4.6
- TIMM10 (translocase of inner mitochondrial membrane 10): biochemical pActivity 4.5
- TP53 (tumor protein p53): biochemical pActivity 4.85
- TPK1 (thiamin pyrophosphokinase 1): biochemical pActivity 5.47
- TPR (translocated promoter region, nuclear basket protein): biochemical pActivity 4.4
- UBE2N (ubiquitin conjugating enzyme E2 N): biochemical pActivity 4.76
